Gene set: MYH7-related late-onset scapuloperoneal muscular dystrophy ORPHA:437572
Species: Homo sapiens
Database: Enrichr library Orphanet Augmented 2021
Set type: genes associated with a disease
Resource: http://www.orphadata.org/

Genes (101):
- AKAP6 (A-kinase anchoring protein 6)
- PGAM2 (phosphoglycerate mutase 2)
- LDB3 (LIM domain binding 3)
- RPL7P3 (ribosomal protein L7 pseudogene 3)
- MYL3 (myosin light chain 3)
- MLIP (muscular LMNA interacting protein)
- PRSS42P (serine protease 42, pseudogene)
- COX6A2 (cytochrome c oxidase subunit 6A2)
- MYH2 (myosin heavy chain 2)
- XIRP1 (xin actin binding repeat containing 1)
- PEBP4 (phosphatidylethanolamine binding protein 4)
- CKMT2 (creatine kinase, mitochondrial 2)
- CACNA1S (calcium voltage-gated channel subunit alpha1 S)
- FABP3 (fatty acid binding protein 3)
- CASQ2 (calsequestrin 2)
- UNC45B (unc-45 myosin chaperone B)
- KCNA5 (potassium voltage-gated channel subfamily A member 5)
- MYH7 (myosin heavy chain 7)
- SGCG (sarcoglycan gamma)
- ASB5 (ankyrin repeat and SOCS box containing 5)
- PDLIM3 (PDZ and LIM domain 3)
- PRSS44P (serine protease 44, pseudogene)
- SGCA (sarcoglycan alpha)
- MYL2 (myosin light chain 2)
- NRAP (nebulin related anchoring protein)
- MYBPC1 (myosin binding protein C1)
- MYOM1 (myomesin 1)
- ACTA1 (actin alpha 1, skeletal muscle)
- MYH1 (myosin heavy chain 1)
- IP6K3 (inositol hexakisphosphate kinase 3)
- ACTC1 (actin alpha cardiac muscle 1)
- ATP1A2 (ATPase Na+/K+ transporting subunit alpha 2)
- TRIM54 (tripartite motif containing 54)
- CMYA5 (cardiomyopathy associated 5)
- PPP1R3A (protein phosphatase 1 regulatory subunit 3A)
- SLN (sarcolipin)
- HHATL (hedgehog acyltransferase like)
- LRRC30 (leucine rich repeat containing 30)
- MYL1 (myosin light chain 1)
- LMOD2 (leiomodin 2)
- MYH7B (myosin heavy chain 7B)
- MYADML2 (myeloid associated differentiation marker like 2)
- HRC (histidine rich calcium binding protein)
- DUSP26 (dual specificity phosphatase 26)
- APOBEC2 (apolipoprotein B mRNA editing enzyme catalytic subunit 2)
- RBFOX1 (RNA binding fox-1 homolog 1)
- ASB15 (ankyrin repeat and SOCS box containing 15)
- DHRS7C (dehydrogenase/reductase 7C)
- SRL (sarcalumenin)
- ASB10 (ankyrin repeat and SOCS box containing 10)
- MYH6 (myosin heavy chain 6)
- MYL7 (myosin light chain 7)
- CAMK2B (calcium/calmodulin dependent protein kinase II beta)
- CACNG1 (calcium voltage-gated channel auxiliary subunit gamma 1)
- KLHL40 (kelch like family member 40)
- YIPF7 (Yip1 domain family member 7)
- RXRG (retinoid X receptor gamma)
- TCAP (titin-cap)
- XIRP2 (xin actin binding repeat containing 2)
- HSPB7 (heat shock protein family B (small) member 7)
- FBXO40 (F-box protein 40)
- ABRA (actin binding Rho activating protein)
- LRRC14B (leucine rich repeat containing 14B)
- TRDN (triadin)
- KLHL41 (kelch like family member 41)
- FILIP1 (filamin A interacting protein 1)
- TNNI3K (TNNI3 interacting kinase)
- CASQ1 (calsequestrin 1)
- MYOZ2 (myozenin 2)
- KLHL38 (kelch like family member 38)
- CSRP3 (cysteine and glycine rich protein 3)
- CTNNA3 (catenin alpha 3)
- C14orf180 (chromosome 14 open reading frame 180)
- MYF6 (myogenic factor 6)
- PLN (phospholamban)
- NMRK2 (nicotinamide riboside kinase 2)
- TRIM63 (tripartite motif containing 63)
- CKM (creatine kinase, M-type)
- KBTBD13 (kelch repeat and BTB domain containing 13)
- NT5C1A (5'-nucleotidase, cytosolic IA)
- TNNI1 (troponin I1, slow skeletal type)
- OPN4 (opsin 4)
- SMYD1 (SET and MYND domain containing 1)
- FNDC5 (fibronectin type III domain containing 5)
- DES (desmin)
- HSPB3 (heat shock protein family B (small) member 3)
- CAV3 (caveolin 3)
- TNNT2 (troponin T2, cardiac type)
- TNNC1 (troponin C1, slow skeletal and cardiac type)
- C10orf71 (chromosome 10 open reading frame 71)
- PPP1R1A (protein phosphatase 1 regulatory inhibitor subunit 1A)
- ACTN2 (actinin alpha 2)
- HJV (hemojuvelin BMP co-receptor)
- MYO18B (myosin XVIIIB)
- STYXL2 (serine/threonine/tyrosine interacting like 2)
- SYNPO2L (synaptopodin 2 like)
- MYOZ1 (myozenin 1)
- CAMK2A (calcium/calmodulin dependent protein kinase II alpha)
- SMCO1 (single-pass membrane protein with coiled-coil domains 1)
- SPHKAP (SPHK1 interactor, AKAP domain containing)
- SMPX (small muscle protein X-linked)
